Organism: Homo sapiens
Source: miEAA, miRWalk GO mature

microRNAs (9):
- hsa-miR-103a-3p
- hsa-miR-107
- hsa-miR-148b-3p
- hsa-miR-23b-3p
- hsa-miR-30a-3p
- hsa-miR-30e-3p
- hsa-miR-335-5p
- hsa-miR-484
- hsa-miR-941

microRNA set: GO0008484 sulfuric ester hydrolase activity
